microRNA set: positive regulation of neuron apoptotic process (GO:0043525)
Species: Rattus norvegicus
Database: miEAA, GO Annotations mature

microRNAs (1):
rno-miR-200a-3p
